Organism: Homo sapiens
Source: Rat Genome Database disease ontology annotations
Evidence codes: IAGP association of genotype and phenotype

Genes annotated directly (1):
- KCNK3 (potassium two pore domain channel subfamily K member 3): IAGP from ClinVar; IAGP from OMIM; IAGP from ClinVar PMID:17576681; 4 more

Disease: primary pulmonary hypertension 4
Identifier: DOID:9006572
Synonyms: KCNK3-related condition; PPH4
Parent terms: is a primary pulmonary hypertension
